Organism: Homo sapiens
Source: Enrichr library Virus-Host PPI P-HIPSTer 2020
Set type: human proteins that interact, or are predicted to interact, with a virus or viral protein
Resource: http://phipster.org/

Genes (29):
- AP2A1 (adaptor related protein complex 2 subunit alpha 1)
- APP (amyloid beta precursor protein)
- ATM (ATM serine/threonine kinase)
- BAG3 (BAG cochaperone 3)
- BRCA1 (BRCA1 DNA repair associated)
- CSNK2A1 (casein kinase 2 alpha 1)
- ELAVL1 (ELAV like RNA binding protein 1)
- EP300 (EP300 lysine acetyltransferase)
- FN1 (fibronectin 1)
- GAPDH (glyceraldehyde-3-phosphate dehydrogenase)
- GRB2 (growth factor receptor bound protein 2)
- ITGA4 (integrin subunit alpha 4)
- MXRA8 (matrix remodeling associated 8)
- NPM1 (nucleophosmin 1)
- SFN (stratifin)
- SQSTM1 (sequestosome 1)
- SRC (SRC proto-oncogene, non-receptor tyrosine kinase)
- STAT1 (signal transducer and activator of transcription 1)
- TERF1 (telomeric repeat binding factor 1)
- TERF2 (telomeric repeat binding factor 2)
- TRGV3 (T cell receptor gamma variable 3)
- UBC (ubiquitin C)
- VCAM1 (vascular cell adhesion molecule 1)
- YWHAB (tyrosine 3-monooxygenase/tryptophan 5-monooxygenase activation protein beta)
- YWHAE (tyrosine 3-monooxygenase/tryptophan 5-monooxygenase activation protein epsilon)
- YWHAG (tyrosine 3-monooxygenase/tryptophan 5-monooxygenase activation protein gamma)
- YWHAH (tyrosine 3-monooxygenase/tryptophan 5-monooxygenase activation protein eta)
- YWHAQ (tyrosine 3-monooxygenase/tryptophan 5-monooxygenase activation protein theta)
- YWHAZ (tyrosine 3-monooxygenase/tryptophan 5-monooxygenase activation protein zeta)

Set: Norovirus Hu/GII.3/Jingzhou/2013402/CHN major capsid protein VP1
